Organism: Homo sapiens
Source: CellMarker 2.0
Tissue: Stomach
Condition: Gastric Adenocarcinoma

Marker genes (4):
- CD3D (CD3 delta subunit of T-cell receptor complex): experiment (PMID 33398161)
- CD3E (CD3 epsilon subunit of T-cell receptor complex): experiment (PMID 33398161, 34513317)
- NKG7 (natural killer cell granule protein 7): experiment (PMID 34513317)
- PTPRC (protein tyrosine phosphatase receptor type C): experiment (PMID 33398161)

Cell type: T cell, Stomach, Gastric Adenocarcinoma
Cell Ontology: CL:0000084
Papers: Single-cell dissection of intratumoral heterogeneity and lineage diversity in metastatic gastric adenocarcinoma. Nature medicine 2021 (PMID 33398161) | Single-cell profiling of infiltrating B cells and tertiary lymphoid structures in the TME of gastric adenocarcinomas. Oncoimmunology 2021 (PMID 34513317)
